Organism: Homo sapiens
Source: Enrichr library Jensen DISEASES Experimental 2025
Set type: genes associated with a disease
Resource: http://diseases.jensenlab.org/

Genes (19):
- ARHGEF38 (Rho guanine nucleotide exchange factor 38)
- ATE1 (arginyltransferase 1)
- CABYR (calcium binding tyrosine phosphorylation regulated)
- DNER (delta/notch like EGF repeat containing)
- FEZ1 (fasciculation and elongation protein zeta 1)
- FGFR2 (fibroblast growth factor receptor 2)
- GSTCD (glutathione S-transferase C-terminal domain containing)
- INTS12 (integrator complex subunit 12)
- KCNH7 (potassium voltage-gated channel subfamily H member 7)
- NKX3-1 (NK3 homeobox 1)
- NR2E3 (nuclear receptor subfamily 2 group E member 3)
- PAX9 (paired box 9)
- PID1 (phosphotyrosine interaction domain containing 1)
- PKNOX2 (PBX/knotted 1 homeobox 2)
- SLC25A21 (solute carrier family 25 member 21)
- SLC25A37 (solute carrier family 25 member 37)
- THSD4 (thrombospondin type 1 domain containing 4)
- TOX3 (TOX high mobility group box family member 3)
- TTC39C (tetratricopeptide repeat domain 39C)

Gene set: ESTROGEN-RECEPTOR POSITIVE BREAST CANCER
